asphyxiating thoracic dystrophy
Danio rerio, Alliance of Genome Resources disease annotations

A bone development disease characterized by skeletal abnormalities and resulting in difficulty in breathing caused by mutations that result in ciliopathy.

Identifier: DOID:0050592
Synonyms: asphyxiating thoracic dystrophy (ATD); Jeune's syndrome; Jeune syndrome; Jeune thoracic dysplasia; Jeune thoracic dystrophy; short rib-polydactyly syndrome
Parent terms: is a polydactyly; is a syndrome; is a osteochondrodysplasia; is a Multiple Abnormalities
Child terms with annotated genes: short-rib thoracic dysplasia 19 with or without polydactyly (1); asphyxiating thoracic dystrophy 1 (1); asphyxiating thoracic dystrophy 2 (1); asphyxiating thoracic dystrophy 3 (2); asphyxiating thoracic dystrophy 4 (1); asphyxiating thoracic dystrophy 5 (1); short-rib thoracic dysplasia 7 with or without polydactyly (1); short-rib thoracic dysplasia 10 with or without polydactyly (1); short-rib thoracic dysplasia 6 with or without polydactyly (1); short-rib thoracic dysplasia 13 with or without polydactyly (1); short-rib thoracic dysplasia 8 with or without polydactyly (1); short-rib thoracic dysplasia 11 with or without polydactyly (1); short-rib thoracic dysplasia 14 with polydactyly (1); short-rib thoracic dysplasia 9 with or without polydactyly (1)
Evidence codes: IEA electronic annotation; TAS traceable author statement

Associated genes (11):
- ift52 (intraflagellar transport 52 homolog (Chlamydomonas)): implicated via orthology, IEA based on IFT52 (Hsa)
- ift80 (intraflagellar transport 80 homolog (Chlamydomonas)): implicated, TAS PMID:17468754
- dynlt2b (dynein light chain Tctex-type 2B): implicated via orthology, IEA based on DYNLT2B (Hsa)
- intu (inturned planar cell polarity protein): implicated via orthology, IEA based on INTU (Hsa)
- nek1 (NIMA-related kinase 1): implicated via orthology, IEA based on NEK1 (Hsa)
- si:dkey-243i1.1 (si:dkey-243i1.1): implicated via orthology, IEA based on KIAA0753 (Hsa)
- smarcad1b (SNF2 related chromatin remodeling ATPase with DExD box 1b): implicated via orthology, IEA based on Smarcad1 (Mmu)
- fgf4 (fibroblast growth factor 4): implicated via orthology, IEA based on FGF4 (Hsa)
- dync2li1 (dynein, cytoplasmic 2, light intermediate chain 1): implicated via orthology, IEA based on DYNC2LI1 (Hsa)
- smarcad1a (SNF2 related chromatin remodeling ATPase with DExD box 1a): implicated via orthology, IEA based on Smarcad1 (Mmu)
- dync2h1 (dynein cytoplasmic 2 heavy chain 1): implicated via orthology, IEA based on DYNC2H1 (Hsa)

Further genes annotated to more specific terms (10):
- cep120 (centrosomal protein 120)
- dync2i1 (dynein 2 intermediate chain 1)
- dync2i2 (dynein 2 intermediate chain 2)
- ift140 (intraflagellar transport 140 homolog (Chlamydomonas))
- ift172 (intraflagellar transport 172)
- ift81 (intraflagellar transport 81 homolog)
- si:ch211-185a18.2 (si:ch211-185a18.2)
- ttc21b (tetratricopeptide repeat domain 21B)
- wdr19 (WD repeat domain 19)
- wdr35 (WD repeat domain 35)
